# T-cell acute lymphoblastic leukemia

Organism: Homo sapiens
Source: Alliance of Genome Resources disease annotations
Evidence codes: IAGP association of genotype and phenotype; IDA direct assay; IEA electronic annotation; IEP expression pattern; IMP mutant phenotype

An acute lymphoblastic leukemia that is characterized by too many T-cell lymphoblasts found in the bone marrow and blood.

Associated genes (18):
- TCL1A (TCL1 family AKT coactivator A): marker, IEP PMID:10077617
- JAK1 (Janus kinase 1): implicated, IAGP PMID:18559588
- RPL10 (ribosomal protein L10): implicated via orthology, IEA based on RPL10 (Sce)
- RPL11 (ribosomal protein L11): implicated, IAGP PMID:23377281
- DNMT3A (DNA methyltransferase 3 alpha): implicated, IAGP PMID:23341344; IAGP PMID:26072070
- LYL1 (LYL1 basic helix-loop-helix family member): implicated, IAGP
- AKR1C3 (aldo-keto reductase family 1 member C3): implicated, IDA PMID:26116659
- CDKN2A (cyclin dependent kinase inhibitor 2A): implicated, IAGP PMID:8637233; IMP PMID:17507663 | marker, IEP PMID:17507663
- CXCR4 (C-X-C motif chemokine receptor 4): implicated, IMP PMID:26931577
- PHF6 (PHD finger protein 6): implicated via orthology, IEA based on phf6 (Dre)
- NBN (nibrin): implicated via orthology, IEA based on Nbn (Mmu)
- RPL5 (ribosomal protein L5): implicated, IAGP PMID:23263491
- JAK3 (Janus kinase 3): implicated, IMP PMID:25193870
- RPL10L (ribosomal protein L10 like): implicated via orthology, IEA based on RPL10 (Sce)
- PDGFRA (platelet derived growth factor receptor alpha): implicated, IMP PMID:24486648
- HMGA1 (high mobility group AT-hook 1): implicated via orthology, IEA based on Hmga1 (Mmu)
- NUP98 (nucleoporin 98 and 96 precursor): implicated, IAGP PMID:10477737
- CARD11 (caspase recruitment domain family member 11): marker, IEP PMID:25384343

Further genes annotated to more specific terms (17):
- IL6 (interleukin 6)
- ZEB2 (zinc finger E-box binding homeobox 2)
- FOXP3 (forkhead box P3)
- NOTCH1 (notch receptor 1)
- CNTN2 (contactin 2)
- CD68 (CD68 molecule)
- IL5 (interleukin 5)
- IL10 (interleukin 10)
- CD80 (CD80 molecule)
- FAS (Fas cell surface death receptor)
- CD274 (CD274 molecule)
- TAL2 (TAL bHLH transcription factor 2)
- CD86 (CD86 molecule)
- CD163 (CD163 molecule)
- TP53 (tumor protein p53)
- MYB (MYB proto-oncogene, transcription factor)
- TLX1 (T cell leukemia homeobox 1)

Identifier: DOID:5603
Synonyms: acute T-cell leukemia; acute T-cell leukemias; acute T-lymphocytic leukemia; acute T-lymphocytic leukemias; Early T cell progenitor acute lymphoblastic leukemia; MYB-RELATED CONDITION
Parent terms: is a T-cell non-Hodgkin lymphoma; is a acute lymphoblastic leukemia
Child terms with annotated genes: adult T-cell leukemia/lymphoma (16); T-cell prolymphocytic leukemia (1); T-cell adult acute lymphocytic leukemia (2)
